Organism: Caenorhabditis elegans
Source: WormBase development annotations

Genes expressed at this stage (176):
- ace-1 (Acetylcholinesterase 1): WBPaper00003620
- ace-2 (Carboxylic ester hydrolase): WBPaper00006040
- ace-3: WBPaper00006040
- aipl-1: WBPaper00038403
- ajm-1: WBPaper00045462
- alr-1: WBPaper00025052
- arrd-17: WBPaper00040739
- asp-1: WBPaper00004299
- baz-2: WBPaper00003499
- bli-4: WBPaper00002160
- blmp-1: WBPaper00061934
- cas-1: WBPaper00041203
- ced-11: WBPaper00052844
- ceh-22: WBPaper00005167
- ceh-24: WBPaper00003015; WBPaper00052967
- ceh-28: WBPaper00031358
- ceh-63: WBPaper00040555
- cfi-1: WBPaper00005226
- che-14: WBPaper00004384
- che-2: WBPaper00003761
- cki-1: WBPaper00006027
- cle-1: WBPaper00004615
- cnb-1: WBPaper00005483
- cng-3: WBPaper00024571
- crml-1: WBPaper00032941; WBPaper00038444
- csk-1: WBPaper00032904
- csq-1: WBPaper00004468
- cwn-1: WBPaper00027140; WBPaper00038522
- cwn-2: WBPaper00035405; WBPaper00054820
- D2096.6: WBPaper00042274
- daf-16 (Forkhead box protein O): WBPaper00005025; WBPaper00064632
- daf-19: WBPaper00003977
- ddo-2: WBPaper00040844
- ddr-1: WBPaper00041722
- dgn-1: WBPaper00040693
- dhp-1: WBPaper00004552
- dhp-2: WBPaper00004552
- dim-1: WBPaper00005804
- din-1: WBPaper00024451
- dpy-11: WBPaper00005177
- dpy-18: WBPaper00005422; WBPaper00046085
- dpy-7: WBPaper00005422
- dyf-11: WBPaper00031375
- eat-20: WBPaper00003907
- egl-19: WBPaper00002912
- egl-20: WBPaper00027140; WBPaper00038522
- elt-3: WBPaper00003515
- elt-4: WBPaper00006178
- exc-5: WBPaper00005032
- exc-7 (RRM domain-containing protein): WBPaper00003609
- F21H7.3: WBPaper00031003
- F54C9.7: WBPaper00005281
- fat-3: WBPaper00005757
- feh-1: WBPaper00005169
- fhod-1: WBPaper00044916; WBPaper00060525
- flr-4: WBPaper00025117
- fozi-1: WBPaper00028855
- fut-2: WBPaper00005523
- gei-8: WBPaper00042128
- gly-2: WBPaper00005377
- gos-28: WBPaper00034768
- gpb-2: WBPaper00004687
- gpn-1 (GlyPicaN): WBPaper00028754
- gsa-1: WBPaper00002864
- gtr-1: WBPaper00042213
- hch-1 (Zinc metalloproteinase nas-34): WBPaper00002539
- hrg-3: WBPaper00038456
- ida-1: WBPaper00004518
- ifb-2: WBPaper00024590
- ifc-1: WBPaper00024590
- ifd-2 (Intermediate filament protein ifd-2): WBPaper00024590
- ife-2 (Eukaryotic translation initiation factor 4E-2): WBPaper00029088
- ing-3: WBPaper00032356
- inx-6: WBPaper00005996
- itx-1: WBPaper00037763
- K11H12.7: WBPaper00036040
- kel-1: WBPaper00003638
- let-268: WBPaper00004421
- let-363 (Target of rapamycin homolog): WBPaper00005456
- let-526: WBPaper00040473
- lin-12: WBPaper00041920
- lin-26: WBPaper00006399
- lin-44: WBPaper00002293; WBPaper00038522
- lon-8: WBPaper00029198
- lpr-1: WBPaper00032973
- lsy-6: WBPaper00041778
- ltd-1: WBPaper00005491
- mab-7: WBPaper00031131
- mab-9: WBPaper00003958; WBPaper00029055
- magu-4: WBPaper00002318
- mdt-28: WBPaper00051354
- mef-2: WBPaper00004244
- mig-14: WBPaper00031356
- mir-79: WBPaper00044200
- mnp-1: WBPaper00031840
- mua-3: WBPaper00004799
- myrf-1: WBPaper00040293
- nab-1: WBPaper00028874
- ndx-1: WBPaper00038444
- nekl-3: WBPaper00046177
- nhr-23 (Nuclear hormone receptor family member nhr-23): WBPaper00003081
- nhr-40: WBPaper00028428
- nid-1: WBPaper00004414
- nlg-1: WBPaper00046504
- nlp-17 (Neuropeptide-Like Protein): WBPaper00065568
- nphp-1: WBPaper00025119
- nphp-4: WBPaper00025119
- nsy-4: WBPaper00028384
- osm-11: WBPaper00032102
- osm-5: WBPaper00004603
- pag-3: WBPaper00002800
- pak-1: WBPaper00044122
- pat-12: WBPaper00037850
- pbrm-1: WBPaper00040473
- pdi-2: WBPaper00005422
- peb-1: WBPaper00004526; WBPaper00024643; WBPaper00013471
- pfn-3: WBPaper00026958
- pha-4: WBPaper00002565
- phb-1 (Mitochondrial prohibitin complex protein 1): WBPaper00035277
- phb-2: WBPaper00035277
- phg-1 (Growth arrest-specific protein 1 homolog): WBPaper00005230
- pho-14: WBPaper00031003
- phy-2: WBPaper00005422
- plr-1: WBPaper00046126
- plx-1: WBPaper00005257
- pros-1: WBPaper00029055; WBPaper00041965
- pst-1: WBPaper00035477
- ptp-1: WBPaper00005184
- ptr-4: WBPaper00062109
- pxf-1: WBPaper00024891
- R04B5.5: WBPaper00031003
- ret-1: WBPaper00050392
- rga-2: WBPaper00030733
- rhgf-2: WBPaper00040835; WBPaper00047112
- rib-1: WBPaper00050624
- ric-19: WBPaper00006025
- rnt-1: WBPaper00005040; WBPaper00026860
- rpm-1: WBPaper00004147
- slt-1: WBPaper00004900
- sma-6: WBPaper00005021
- smp-2: WBPaper00005258
- somi-1: WBPaper00040280
- spon-1 (Spondin-1): WBPaper00032007
- sqt-3: WBPaper00027067
- stn-1: WBPaper00006127
- tat-2: WBPaper00032240
- tat-4: WBPaper00032240
- tax-6: WBPaper00005483
- tsp-15: WBPaper00024872
- ttn-1: WBPaper00005546
- ucp-4: WBPaper00050158
- unc-2: WBPaper00006005
- unc-23: WBPaper00048629
- unc-32: WBPaper00002318
- unc-40: WBPaper00002571
- unc-44: WBPaper00050654
- unc-45: WBPaper00003423
- unc-52: WBPaper00003715
- unc-53: WBPaper00005353
- unc-61: WBPaper00006087
- unc-68 (Ryanodine receptor): WBPaper00003239; WBPaper00005595
- unc-78: WBPaper00006108; WBPaper00038403
- unc-86: WBPaper00053860
- unc-94 (Tropomodulin): WBPaper00041277
- unc-96: WBPaper00027703
- unc-98: WBPaper00005938
- vab-7 (Homeobox protein vab-7): WBPaper00005153
- vha-11 (V-type proton ATPase subunit C): WBPaper00004341
- vha-17: WBPaper00026591
- vha-20 (Renin receptor-like C-terminal transmembrane spanning segment domain-containing protein): WBPaper00049011
- vha-6: WBPaper00004601
- vha-8: WBPaper00006007
- wrt-2: WBPaper00003717
- wts-1 (Serine/threonine-protein kinase WARTS homolog): WBPaper00035180
- ZC443.3: WBPaper00036040
- zmp-2: WBPaper00036427

Genes expressed at this stage: WBPaper00004623 (4):
- ins-2 (putative insulin-like peptide beta-type 2)
- ins-4 (putative insulin-like peptide beta-type 1)
- ins-5 (Putative insulin-like peptide beta-type 6)
- ins-6 (putative insulin-like peptide beta-type 5)

Genes expressed at this stage: WBPaper00024175 (4):
- bbs-1 (BBSome complex member BBS1)
- bbs-2 (BBSome complex member bbs-2)
- bbs-8 (Tetratricopeptide repeat protein 8)
- osm-12 (BBSome complex member bbs-7)

Genes expressed at this stage: WBPaper00025009 (4):
tni-1 tni-3 unc-27 tni-4

Genes expressed at this stage: WBPaper00029055 (17):
oma-2 egl-38 nhr-132 sta-1 nhr-71 ceh-88 ceh-13 zag-1 ztf-3 hmg-20 ceh-10 hmg-5 ceh-75 C24B5.4 hnd-1 nhr-47 nhr-41

Genes expressed at this stage: WBPaper00034741 (6):
- inx-11 (Innexin;Innexin-11)
- inx-13 (Innexin)
- inx-16 (Innexin-16)
- inx-7 (Innexin;Innexin-7)
- inx-8 (Innexin-8)
- inx-9 (Innexin)

Genes expressed at this stage: WBPaper00036257 (5):
nhr-206 nhr-153 nhr-154 nhr-208 nhr-207

Genes expressed at this stage: WBPaper00042262 (5):
- unc-62 (Homeobox protein unc-62)
- fkh-7 (Fork-head domain-containing protein)
- klf-3 (Kruppel-like factor 3)
- fkh-9 (Forkhead transcription factor fkh-9)
- vab-3 (Paired box protein 6 homolog)

Further genes annotated to more specific terms (52):
moe-3, tps-2, nfyb-1, sdz-28, tbx-8, madf-10, glp-1, die-1, eor-1, cdc-5L, myrf-2, pgp-3, dhhc-10, elt-1, zip-8, F21D5.9, saeg-2, ama-1, C50F7.5, nhr-69, mab-5, R144.3, ceh-41, ceh-16, swsn-7,
elt-6, nhr-171, ges-1, gadr-1, cep-1, attf-4, nhr-68, nhr-25, dsl-1, lsy-27, C25D7.10, ceh-21, ceh-6, pal-1, unc-130, egl-27, lin-39, fkh-4, cnd-1, rad-54.L2, sup-37, nhr-49, egl-5, rbm-26, ttx-3,
mnm-2, ceh-43

Life stage: 2-fold embryo Ce
460-520min after first cleavage at 20 Centigrade. Cell number remains at ~560 cells, with some new cells generated and some cells go through programmed cell death. The shape of embryo is elongated and double fold. A stage between 1.5-fold embryo and 3-fold embryo.
Identifier: WBls:0000019
Parent terms: is a occurrent; is a C. elegans life stage occurring during 2-fold embryo; part of elongating embryo Ce
Child terms with annotated genes: 461 min post first-cleavage Ce (56); 462 min post first-cleavage Ce (56); 463 min post first-cleavage Ce (56); 464 min post first-cleavage Ce (56); 465 min post first-cleavage Ce (56); 466 min post first-cleavage Ce (56); 467 min post first-cleavage Ce (56); 468 min post first-cleavage Ce (56); 469 min post first-cleavage Ce (56); 470 min post first-cleavage Ce (56); 471 min post first-cleavage Ce (56); 472 min post first-cleavage Ce (56); 473 min post first-cleavage Ce (56); 474 min post first-cleavage Ce (56); 475 min post first-cleavage Ce (56); 476 min post first-cleavage Ce (56); 477 min post first-cleavage Ce (56); 478 min post first-cleavage Ce (56); 479 min post first-cleavage Ce (56); 480 min post first-cleavage Ce (56); 481 min post first-cleavage Ce (56); 482 min post first-cleavage Ce (56); 483 min post first-cleavage Ce (56); 484 min post first-cleavage Ce (56); 485 min post first-cleavage Ce (56); 486 min post first-cleavage Ce (56); 487 min post first-cleavage Ce (56); 488 min post first-cleavage Ce (56); 489 min post first-cleavage Ce (56); 490 min post first-cleavage Ce (56); 491 min post first-cleavage Ce (56); 492 min post first-cleavage Ce (56); 493 min post first-cleavage Ce (56); 494 min post first-cleavage Ce (56); 495 min post first-cleavage Ce (56); 496 min post first-cleavage Ce (56); 497 min post first-cleavage Ce (56); 498 min post first-cleavage Ce (56); 499 min post first-cleavage Ce (56); 500 min post first-cleavage Ce (56); 501 min post first-cleavage Ce (56); 502 min post first-cleavage Ce (56); 503 min post first-cleavage Ce (56); 504 min post first-cleavage Ce (56); 505 min post first-cleavage Ce (56); 506 min post first-cleavage Ce (56); 507 min post first-cleavage Ce (56); 508 min post first-cleavage Ce (56); 509 min post first-cleavage Ce (56); 510 min post first-cleavage Ce (56); 511 min post first-cleavage Ce (56); 512 min post first-cleavage Ce (56); 513 min post first-cleavage Ce (56); 514 min post first-cleavage Ce (56); 515 min post first-cleavage Ce (56); 516 min post first-cleavage Ce (56); 517 min post first-cleavage Ce (56); 518 min post first-cleavage Ce (56); 519 min post first-cleavage Ce (56); 520 min post first-cleavage Ce (56)
